# medial (main) part of Med

Organism: Mus musculus
Source: Enrichr library Allen Brain Atlas
Set type: genes expressed above or below the brain average in a brain structure
Resource: http://www.brain-map.org/

Up-regulated or higher (301):
Ttc21a, Cd82, Zfp36l2, Med4, Sec31b, Lrrc26, Dnajc1, Pyroxd2, Sorbs3, Odf1, Ezr, Spata4, Efna2, Ak4, Slc6a20b, Ppfibp2, Slc22a4, Pcdhgb2, Tph1, Cltrn, Ccdc116, Ace, Miga1, Ptpn13, C9ORF116,
Ccr2, Bcar3, Ca14, Sil1, Lhfpl3, Serpina11, Tceal7, Ppm1n, Tmprss12, Slc39a13, Folr1, Parp4, Ccl11, Col13a1, Zfp326, S100a9, Dap, Crybg2, Taar9, Lepr, Sp1, Pjvk, Prps2, Ugt2a2, Vcam1,
Cep192, C2ORF40, Dab2, Stra6, Cdh15, Zfp142, Zkscan14, Pik3c2g, Kirrel1, C1ORF177, Lgals3bp, Pdia4, Pltp, C11ORF88, Pla2r1, Fzd4, Chst3, Rnase11, Nudt7, Nedd1, Wfikkn2, Ccdc34, Adgra3, Vwce, Igsf6,
Sgms2, Phox2a, Tmtc2, Tmem208, Casq2, Egflam, Mill2, S100a4, Ltbp2, Steap1, Shkbp1, Clic3, Mxra8, Cd63, Flt1, Trpv4, Corin, Pwwp3b, Or6s1, Col8a1, Dact1, Ca5a, Spag6, Lhx1, Dydc1,
Mavs, Lmx1a, Itpkb, Cyp7a1, Pof1b, Phex, Commd2, Pax7, Bpifb2, Rplp0, Prdm16, Lvrn, Arhgap5, Ms4a8a, Olfm4, Stk36, Sema3b, Col8a2, Plekhg2, Foxr1, Mpeg1, Rbp1, Cyth2, Tatdn3, En2,
Tmem61, T, F13a1, Tmem237, Slc67a2, Tmem239, Glb1l3, Prkg2, Agr3, Guca2b, Lpxn, Ftmt, Pcsk6, Cab39l, Rdh5, Pank2, Gdf10, Cdh3, Lrrc23, Terf2, Patl1, Smo, Slc39a12, Ggh, Cpxcr1,
Dock6, Rcor2, Tssk2, Kif18b, Nid1, Pcdh9, Ubxn10, Zscan10, Klk4, Crip3, Ly6g6c, Creld2, Hnf4g, Vegfd, Nexn, Fam117a, Slc1a6, Klf1, Wnt3, Acadsb, Esrrg, Pcolce, Barhl1, Dnali1, Enpp2,
F5, Prap1, Cc2d1b, Rgs5, Slc16a2, ERVFRD-1, Kank1, Slc6a19, Mocos, Sostdc1, Smpdl3a, Higd1b, Myo7a, Tmem225, Ctsz, Igfbp2, Als2, Mmut, Slc24a5, Slf1, S100a1, Hspg2, Itgb2, Flt3l, Casp6,
Eif4e2, Guca1a, Fgf20, Pilrb1, Asb14, Mettl15, Uaca, Ube2r2, Dbx1, Col9a3, Tinag, Wwtr1, Ncr1, Acaa2, Emp1, Cd9, Pcdhb5, Or1l8, Dipk1c, Phldb2, Slc16a9, Dio1, Yipf2, RNASET2, Chn2,
Cd69, Unc5cl, Itgax, Stk17b, Mycbp, Tns1, Cdcp1, OR7A17, C20ORF96, Pon2, Emb, C21ORF62, Kl, Lipt2, Usp50, Appl2, Prlr, Taf5, Ephx1, Tmem171, Gpr65, Ddx52, Aldh2, Slc25a13, C1ORF146,
Epn3, Dnajc3, Hsd11b2, Chm, Etfb, Slc31a1, Fbxl13, Slc4a5, Ckmt2, Id3, Elovl7, Lmln, Pcp2, Ech1, Chlsn, Cldn1, Fam107b, Fzd7, Lrp8, Wfdc2, Sycp2, Fhad1, C1ORF192, Gng13, Ptpra,
Cd68, Ctsc, PTPN20B, Cldn2, Ca12, Lcp2, Wdpcp, Mapk1ip1l, Krt16, Lrrc69, Il7r, Cobll1, Efs, Tfcp2l1, C16ORF78, Msx1, Vgll1, Pbxip1, Snx4, Rarres2, Foxf1, Or4k1, Serpinh1, Slc26a11, Tmem72,
Drc11

Down-regulated or lower (300):
Aadat, Aco1, Acot8, Adgrl2, Adgrl3, Ahsg, Aimp2, Anapc4, Anks4b, Ap1s1, Appbp2, Arf3, Arf6, Arfip2, Arhgap4, Arhgef1, Bnc1, Asxl3, Atg4a, Atp11b, Atp1b4, Atp8a1, Aurka, AW554918, B3galnt1,
B4galt3, Bcl2l2, Bcl7c, Bdnf, Begain, Bnip2, Bnip3, Bpifb3, Brd8, Brms1l, C10ORF35, C10ORF54, C1ORF123, C1ORF35, C1ORF54, C5ORF30, Camk1d, Card11, Cav3, Ccdc28a, Ccdc59, Cdc42ep2, Cdh13, Cdh23, Cdh8,
Celsr3, Chrna2, Chst1, Ciao3, Cib2, Cmas, Cnot10, Cntnap2, Cpne6, Crtac1, Csmd1, Csnk1e, Csnk2a1, Cul2, Cwc15, Dcaf12l2, Dcaf7, Dcxr, Ddx39b, Dgkk, Dhcr7, Dnase1l3, Dnttip1, Dok3, Dpf1,
Dtymk, Dusp26, Dync1li1, Ect2, Eddm3b, Eef1g, Eif4ebp2, Entpd1, Epm2aip1, Epsti1, Erh, Erp29, Fblim1, Fbp2, Fbxl12, Fbxo10, Fermt1, Fhit, Fkbp6, Fmo1, Frat1, G3bp2, Gabarapl1, Gabbr2, Gabra4,
Gabrb1, Gabrb3, Gap43, Gch1, Glod4, Gng2, Gpr17, Gpr85, Grhl1, Grip2, Grpr, Gtf3c5, H2az1, Habp2, Habp4, Hacd2, Hbs1l, Hgfac, Hnrnpd, Hs6st3, Hsd17b13, Hsd17b4, Hspb7, Htr1a, Ifit1bl2,
Ifnar1, Il18bp, Il27ra, Il34, Kat2a, Kcnb1, Kcnh5, Kcnj2, Kcnt2, Kctd10, Kdm4b, KIAA0895, Klhl5, Kras, L1cam, L3mbtl3, Lancl2, Lbx1, Lime1, Lingo1, Llgl2, Lmbr1, Lmo1, LOC728392, Lrit2,
Lrrc25, Lrriq4, Lsm6, Ltf, Lypd1, Map2k1, Gck, Mapt, Mbl2, Med6, Metap2, Mettl22, Mettl8, Mfap2, Mgst1, Mkln1, Mlf2, Mllt11, Mgat1, Mpo, N4bp2l1, Ncald, Necab2, Nol3, Nop16,
Nop56, Npy1r, Nsfl1c, Nucb2, Nudc, Nudt16, Nup88, Ogfod1, OR8H1, Pacs1, Pah, Pak3, Pam, Parvg, Pcdh1, Pcdha11, Pcdha4, Pfdn2, Phf23, Pla2g15, Plec, Plk4, Plpp2, Plscr1, Pnoc,
Pou2f2, Ppef2, Ppp1r3f, Ppp2ca, Pqbp1, Prdm9, Prkar2b, Proc, Psmb5, Psmb8, Ptpn5, Pus10, Rab17, Rab9, Ralbp1, Rars2, Rasgrf2, Rasgrp2, Rbmx2, Rcc1, Rdh16, Rhbdd2, Rimbp2, Ripor3, Ripply3,
Rnpc3, Rp9, Rpap2, Rpl11, Rpl5, Rpl6, Rps19, Rps21, Rps7, Rsph4a, Rufy2, Rxfp3, S100a10, Sart3, Scgb3a2, Scn3b, Scoc, Sdhaf4, Sec63, Senp3, Senp7, Sergef, SERPINA1, Serpinb11, Sfxn1,
Sfxn2, Sh3gl3, Shisa9, Six3, Skp1, Slc15a2, Slc8a1, Sltm, Smc5, Smpd3, Smu1, Smurf1, Snrnp70, Snrpa1, Sqor, Add1, Ssh3, Stc1, Stk32c, Stmn1, Sugp2, Tesk2, Tmcc3, Tmem175, Tra2b,
Tro, Trp53rkb, Tspan10, Tspyl1, Tub, Tubg2, Ube2h, Uhrf1, Unc45a, Uqcrq, Usp11, Utp15, Vash1, Vma22, Vps37c, Vti1b, Washc1, Xpo1, Xrcc4, Yipf4, Zbtb8b, Zdbf2, Zmat5, Zmynd15, ZNF334
